Organism: Escherichia coli K-12
Source: Gene Ontology annotations
Aspect: molecular function
Evidence codes: IBA biological aspect of ancestor; IDA direct assay; IEA electronic annotation; NAS non-traceable author statement

Genes annotated directly (4):
- rpoB: contributes to, IBA | enables, IEA
- rpoC: contributes to, IBA | enables, IEA
- rpoD: enables, IBA
- rpoS: enables, IBA

Genes annotated directly: enables, IEA (4):
dnaG, fliA, rpoA, rpoZ

Complexes and other annotated entities (6):
- DNA-directed RNA polymerase holoenzyme complex, Sigma70 variant: enables, IDA PMID:29581236
- DNA-directed RNA polymerase holoenzyme complex, SigmaE variant: enables, IDA PMID:31131408
- DNA-directed RNA polymerase holoenzyme complex, SigmaF variant: enables, IDA PMID:2644646
- DnaB-DnaG primase-helicase complex: enables, IDA PMID:14557266
- lambdaN-dependent processive transcription antitermination complex: enables, NAS PMID:28452979
- Transcription elongation complex: enables, NAS PMID:26132790

GO term: DNA-directed RNA polymerase activity
Catalysis of the reaction: nucleoside triphosphate + RNA(n) = diphosphate + RNA(n+1). Utilizes a DNA template, i.e. the catalysis of DNA-template-directed extension of the 3'-end of an RNA strand by one nucleotide at a time. Can initiate a chain 'de novo'.
Identifier: GO:0003899
Parent terms: is a 5'-3' RNA polymerase activity
